Organism: Schizosaccharomyces pombe
Source: Gene Ontology annotations
Aspect: biological process
Evidence codes: IBA biological aspect of ancestor

Genes annotated directly (1):
- brr2 (U5 snRNP complex subunit Brr2): involved in, IBA

GO term: spliceosome conformational change to release U4 (or U4atac) and U1 (or U11)
Rearrangement of the pre-catalytic spliceosome containing U4 (or U4atac) and U1 (or U11) snRNPs to unpair U4 (or U4atac) from U6 (or U6atac) and release it from the spliceosomal complex along with U1 (or U11).
Identifier: GO:0000388
Parent terms: is a protein-RNA complex assembly; part of spliceosomal conformational changes to generate catalytic conformation
